Organism: Mus musculus
Source: Rat Genome Database disease ontology annotations
Evidence codes: IMP mutant phenotype; ISO sequence orthology

Genes annotated directly (5):
- Phip (pleckstrin homology domain interacting protein): ISO from ClinVar PMID:25741868
- Mmp9 (matrix metallopeptidase 9): treatment, ISO PMID:23076999
- Mir494 (microRNA 494): ameliorates, IMP PMID:31069607
- Smad4 (SMAD family member 4): treatment, ISO PMID:21255090
- Col7a1 (collagen, type VII, alpha 1): ISO from ClinVar PMID:12787275

Further genes annotated to more specific terms (53):
S100a4 Eif5a Hes1 Smad3 Prdx2 Agpat5 Col3a1 Arhgdia Col5a1 Sdha Serpinf1 Tpm1 Tagln Myl6b Nedd4 Cyp19a1 Col6a1 Serpine1 Tpsb2 S100a8 Flna Prdx1 Fth1 Clic1 Pfn1
Capg Ddr2 Egr1 Serpinb5 S100a10 Col5a2 Lgals1 Alb Foxl2 Col1a1 Pdgfrb Ccl5 Notch4 Ezh2 Notch1 Ran S100a9 Sfn Fgg Asah1 Kmt2a Aspn Ftl1 Crabp1 Actrt2
Il17f Mif Mydgf

Disease: Cicatrix
The fibrous tissue that replaces normal tissue during the process of WOUND HEALING.
Identifier: DOID:9004739
Synonyms: Cicatrization; Scar; Scarring; Scars
Parent terms: is a Fibrosis
Child terms with annotated genes: Keloid (42); Hypertrophic Cicatrix (5); Tissue Adhesions (7)
